# Adenocarcinoma of lung, stage IV

Organism: Homo sapiens
Source: DisGeNET, all sources
Class: Neoplastic Process

Score 0.1 to 0.3 (1):
EGFR

Score below 0.1, mostly text-mined (18):
ALK, ROS1, NKX2-1, ENO2, ERBB2, KRAS, KRT7, MET, PRL, SP1, STK11, TFF1, TTF1, MTSS1, FOXP3, TMEM106B, BMAL2, MUC16

UMLS: C0854988
